brain capillary endothelial cell line
Mus musculus, TISSUES (Jensen lab), knowledge channel; confidence from 1 to 5

Identifier: BTO:0003352
Parent terms: is a brain endothelium cell line
Aspect: BrendaTissueOBO

Genes annotated directly (3):
- Cdh5 (cadherin 5): confidence 4, UniProtKB-RC
- Epas1 (endothelial PAS domain protein 1): confidence 4, UniProtKB-RC
- Pcdh12 (protocadherin 12): confidence 4, UniProtKB-RC
